Relations of Homo sapiens SNORA12 in curated interaction databases, through Pathway Commons

SNORA12 interacts with VKORC1 (BioGRID) [PMID 21103663].